Guide to Pharmacology Chemical Ligands of Receptors
Organism: Homo sapiens
Source: Harmonizome
Chemical ligand-receptor interactions curated by experts

GRPR, NMBR (bombesin)
ADRA1A, ADRA1B, ADRA1D, ADRA2A, ADRA2B, ADRA2C (prazosin; A member of the class of piperazines that is piperazine substituted by a furan-2-ylcarbonyl group and a 4-amino-6,7-dimethoxyquinazolin-2-yl group at positions 1 and 4 respectively. (Chemical Entities of Biological Interest Ontology, CHEBI_8364))
OPRD1, OPRK1, OPRM1 (naloxone; A morphinane alkaloid that has formula C19H21NO4. (Chemical Entities of Biological Interest Ontology, CHEBI_7459))
PTGDR, TBXA2R (S-5751)
OPRD1, OPRK1, OPRM1, SIGMAR1 ((-)-pentazocine; A benzazocine that has formula C19H27NO. (Chemical Entities of Biological Interest Ontology, CHEBI_7982))
ADORA3 (MRS1476)
LPAR3, LPAR4, LPAR5 (farnesyl monophosphate)
NPY4R (PP-(2-36) (human))
MTNR1A, MTNR1B (S26131)
GRM1, GRM5 (quisqualate)
SLC12A1, SLC12A2 (piretanide)
PTGER1 (SC-51089)
ADRB1, ADRB2 (atenolol; An ethanolamine compound having a (4-carbamoylmethylphenoxy)methyl group at the 1-position and an N-isopropyl substituent. (Chemical Entities of Biological Interest Ontology, CHEBI_2904))
ESR1, ESR2 (estrone; A 17-oxo steroid that is estra-1,3,5(10)-triene substituted by an hydroxy group at position 3 and an oxo group at position 17. (Chemical Entities of Biological Interest Ontology, CHEBI_17263))
SSTR1 (L-797 591)
AVPR1A, AVPR2, OXTR (OPC-21268)
KDM6B (GSK-J1)
DRD1, DRD2, DRD3, DRD5 (cis-flupentixol)
AGTR1 (forasartan)
NR3C2 (drospirenone)
CHRNA7 (PNU-282987)
PPARG, TRPM3 (troglitazone)
GALR1, GALR2 ([N-Me des-Sar]Gal-B2)
SERPINC1 (fondaparinux; A synthetic pentasaccharide which, apart from the O-methyl group at the reducing end of the molecule, consists of monomeric sugar units which are identical to a sequence of five monomeric sugar units that can be isolated after either chemical or enzymatic cleavage of the polymeric glycosaminoglycans heparin and heparan sulfate. (Chemical Entities of Biological Interest Ontology, CHEBI_61033))
S1PR1, S1PR3, S1PR4, S1PR5 (compound 26 [PMID:16190743])
CCR3 (RO116-4875/608)
MCHR1 (S36540)
CHRM1, CHRM2, CHRM3, CHRM4, CHRM5 (glycopyrrolate)
CYP11B1 (metyrapone)
KCNH1, KCNH2 (dofetilide)
